GGCAGUG
Homo sapiens, miEAA, miRBase Seed family mature

microRNAs (4):
- hsa-miR-34a-5p
- hsa-miR-34c-5p
- hsa-miR-449a
- hsa-miR-449b-5p
